response to trehalose
Drosophila melanogaster, Gene Ontology annotations

Any process that results in a change in state or activity of a cell or an organism (in terms of movement, secretion, enzyme production, gene expression, etc.) as a result of a trehalose stimulus.

Identifier: GO:0010353
Synonyms: response to trehalose stimulus
Parent terms: is a response to disaccharide
Aspect: biological process
Evidence codes: IDA direct assay; IMP mutant phenotype

Genes annotated directly (3):
- Ac78C (Adenylyl cyclase 78C): involved in, IDA PMID:19046378
- Galphas (G protein alpha subunit s): involved in, IMP PMID:16763022
- Gr5a (Gustatory receptor 5a): involved in, IMP PMID:16763022
